Organism: Homo sapiens
Source: ChEA3 tissue library, prostate
Content: genes co-expressed with the factor in samples of this tissue

Co-expressed genes (300):
RITA1, TIMM22, FDX2, MRPS11, MRGBP, TMEM223, THAP7, EME1, U47924.6, SLC37A4, ESS2, NLE1, ANAPC7, ALKBH4, TRMT61A, NABP2, PGP, GINS2, JMJD8, MPV17L2, NSUN5, SUPT4H1, NR2C2AP, RPS26, TIMM8B,
LIPT2, RP11-561B11.2, COIL, FIBP, ECE2, COPS6, ZNF771, ZNRD2, SNRNP48, DNAJB12, NTMT1, SURF2, PPCDC, MEA1, TIMM50, CCDC34, C17orf67, SFXN4, DBIL5P, CTU1, OR7E14P, POC1A, CCDC59, MED16, SLC5A2,
CISD3, GFER, NDUFS6, HOXC9, HMGB1P5, TMEM11, KICS2, RPF2, DNASE2, EIF5AL1, HSP90AA2P, CABP7, TRMT2A, HMGN2P3, TIMM13, POLR3K, C1orf35, RP11-48B14.1, UQCC3, TENT4B, MRPS7, FRG1FP, RP11-36C20.1, ALKBH7, SLC39A4,
METRN, RP11-983G14.3, SMC3, CTD-2192J16.22, EPN3, FOXP3, P2RY11, GCC1, RPS8P10, CIMIP2A, DHRS7B, UCK2, PTGDR2, DGCR6, PYCR3, ST13P2, SRP72, B3GNT4, ABCF1, ENOX2, CTCF, CCDC74BP1, RP11-542C16.2, EEF2KMT, SH2D7,
MIEN1, PSMC3, MMAB, MESD, GRWD1, TREX2, MMP24, DNAJC30, RPL12P12, FGFBP3, ORMDL2, RP11-345J4.5, SRRD, ARHGEF39, RSPH9, MGMT, STAG3L4, POLR2L, TIMM29, CDADC1, RPP38, TYSND1, RNASEK-C17orf49, VRK1, HMGB1P1,
FAHD1, RPL23AP57, RP11-315D16.2, RRP1, GEMIN7, RPL36, RPL5P9, TUFM, LRRC8E, KBTBD6, OAZ1, SMDT1, PPP1R27, IMP4, RP11-692M12.5, DEGS2, YBX1P1, HDDC2, TM7SF2, NUCLEOLIN, MNS1, YWHAEP1, STK16, PECR, DND1,
CTC-260F20.3, DRG1, ANKRD16, EIF2S2P4, MXD3, RPL13AP3, EXOSC9, FAM86C2P, LIN7B, ATG4D, SHC1P2, AD000671.6, ORAI1, ZC2HC1C, RPL13, PSMD7, RPSAP75, RP11-130L8.3, RMND5B, ZNF526, GS1-309P15.4, RP11-290O12.1, SPDYE7P, HAUS5, FAM133DP,
GGTA2P, NMT1, RFC2, LSG1, TEDC1, RPL12P42, BRICD5, IGFLR1, FAM110A, SUN3, RWDD4P2, MGC2752, ST13P15, PRMT2IP, GADD45GIP1, HSD17B1, RP11-734E19.1, PHKG1, GCDH, CTC-484M2.1, FUZ, TEAD4, RP11-356M20.2, QTGAL, RPL21P122,
JMJD4, PRPF40A, SLC19A1, CINP, SIX3, ARHGAP19-SLIT1, PIGM, RPL13A, COA8, CIB2, PA2G4, RP11-10G12.2, BCDIN3D, EIF2S2P2, NPM1P4, RPL13AP6, PIGX, ZFPM1, NELFE, AC009950.1, SLC46A1, PRMT7, DSN1, NAIF1, RP4-785G19.2,
DALRD3, AC007192.4, RPL5P12, TYW2, CWF19L2, GAGE1, BNIP3P1, PSMC5, SRPK2P1, MYO19, GPATCH1, TTC36, MED31, CCDC137, SLA2, GP1BB, NKPD1, DMAC1, CCDC107, RABEPK, CRK, ELP5, NUTF2, RAD51, DNAJC17,
THOC2, RPL23AP38, ANKRD19P, RP11-23E10.4, NR1I3, METTL1, ZNF257, ZNF830, KB-1027C11.4, LSMEM2, RP11-259G18.1, APRT, PRPF6, RPA3, TRPM2, BAG5, LL0XNC01-131B10.2, RP11-1081M5.3, ZNF414, HMGN1P38, MARCHF9, RP11-54D18.4, RPL5P24, TRAPPC2L, RNASEH1,
DNLZ, METAP2, QRSL1, MAPDA, PHKG2, TRAPPC5, SLC25A19, NDUFA6, PTRH1, CDT1, DGAT1, CSTL1, RP11-434D2.9, NENF, PPP1R14D, MTND4P30, PPP2R5D, SLC25A17, BOLA2, FADS1, DDX46, RP11-443I9.1, CTC-479C5.12, EAPP, CD72

Transcription factor: ZNF689 (zinc finger protein 689)
